mitotic spindle assembly (GO:0090307)
Rattus norvegicus, miEAA, GO Annotations indirect mature

microRNAs (3):
rno-miR-133a-5p, rno-miR-141-3p, rno-miR-17-5p
